H3K9me3 iPS DF 6.9
Homo sapiens, Enrichr library Epigenomics Roadmap HM ChIP-seq

Set type: genes marked by a histone modification in a cell type, from ChIP-seq
Resource: http://www.roadmapepigenomics.org/

Genes (394):
MDH2, PPDPF, ZNF609, RSAD2, TMEM101, RAB11FIP3, DMRTA2, SF3B2, PCDHGA6, SIRPB1, CTSZ, MPDU1, SIGLEC11, OR2T29, QSOX1, SAFB2, OR11H4, GFPT2, PRSS38, APOL2, OR10AD1, ACCSL, CSTF2T, ATP6V0B, DCHS2,
PCDHGB8P, IRF9, CSF1R, TCEANC2, UGT1A3, FRMPD1, NEUROG3, EPO, MYBPHL, PSMD11, MCOLN2, OR2M2, EIF4E, HMOX1, FGF11, FGF9, LZTS2, PPP1R3D, DNALI1, PSTPIP2, IL22RA2, SLC39A2, USP43, GNAS-AS1, CANT1,
MX1, NGB, LRRN4, SLFNL1, CIMIP2B, PRDM13, GATA6, LILRB2, SIGLEC16, MYO15A, BZW1, OR4C46, ANKFY1, IL10RA, SIPA1L3, SOCS7, NR0B2, UBXN10, DDN, FAAH, GABRB1, DRD5, NME2P1, LILRA2, KRTAP6-3,
CRADD, EGR4, EHBP1L1, TMEM203, MIER2, KIF3C, C1QTNF1, SND1, CIMAP1C, OR2AT4, TRAF4, SSH1, SCAMP4, FRG1, VAMP5, SIGLEC10, LILRA5, OR2M5, ZNF208, SLITRK2, TRAK1, LRRC38, MX2, IZUMO2, TIMCC,
BCL2L11, PPP1R14D, GIMAP5, TTC22, DPH3, YPEL1, CXCL14, PCDHAC1, CEACAM20, LCE1F, KIAA1549, KRTAP19-5, MCC, PIGG, MNX1, CYP2F2P, OR4C15, CCDC169-SOHLH2, RHOF, DYNC1LI2, OR1M1, DEFB123, CPNE7, SLC43A3, SOHLH2,
NME2, GTF3A, SGCE, TMPRSS5, OR14C36, OR1F2P, ZAP70, INPP5E, UBAC1, KLK1, SORBS1, AP2M1, HACL1, CDKN2D, PLD4, ADCYAP1, KIAA1217, FDXR, IGSF11, CORO2B, HBQ1, OPALIN, RPF1, MAP3K6, MIR487B,
AGK, NCF4, CD2BP2, LTV1, MEIS1, OR7D4, COX4I1, TMOD4, SPATA2, LCE1B, SLC9A8, ZNF454, FLVCR2, KRTAP6-2, SRSF6, UGT1A6, VN1R2, SH3GL3, BEND6, FTSJ3, SLC35G5, GABRG1, CSMD1, ZNF107, NKX2-5,
KCTD1, TTC39A, SLC43A1, KRTAP13-4, CSK, LRRC46, ZNF8, KCNG1, GTF3C5, NLRP1, KCNS1, SIX6, TRIM36, MYBL2, UGT1A5, EGFR, TMED1, NOXRED1, KRTAP24-1, RP1L1, SPATS1, ZBED6, JRK, VPS25, OR4X2,
TMEM185B, DUSP4, OR1F1, DLX1, LILRA4, PDE6B, DOK2, CBR3, HSPA2, SRL, HEYL, LAMTOR2, DBX1, ATP6V0C, RNASEH2C, GPR152, STRBP, ZNF729, ATMIN, GRK1, CYP2F1, STOML2, IL36A, HES2, KRT84,
KRTAP13-2, CNTNAP4, PLCE1, LILRA1, MALL, HAND1, DPH3P1, IL36B, KLF4, GVINP1, PSMC5, KLK13, FXYD5, BRCA1, ZSCAN20, OR2M7, IRX4, ZGLP1, ADAM12, CHDH, OR2T4, GHSR, DOCK1, DAAM2, TRAPPC5,
AGAP2, CHODL, FBXL14, CLIP4, PHF23, TMEM59, XRCC1, MARCO, C1QA, UCP1, IL17RB, CRTC2, NUAK1, OR5D14, GALNT14, ATP6V1C2, SLC35G6, BSCL2, SLC35G3, ZNF880, SIRPG, SACK1A, SLC6A4, LCE6A, SNX19,
VASH1, HSH2D, TSC22D1, GPD1L, ARF5, VN1R3, OR2C1, ILKAP, TTC7B, CMPK2, UBE2Q2, TPPP3, CLSTN1, SLC27A1, TBC1D13, OR3A4P, SLC35G4, HOXA5, DNAI2, RPTN, SEMA4G, LILRB1, LRRFIP1, TELO2, DHRS2,
ELMOD1, LSR, VMA22, CASKIN2, OR52W1, C1QL4, LILRA3, DRD1, NLRP4, BTD, MIR539, OR2L13, CCDC42, MIR379, PCDHGA5, KRTAP6-1, LILRA6, HSD17B4, ZNF99, CA9, NDOR1, DLG5, MYL3, DISP2, DHX40,
ZBTB47, SLC35B1, DCLRE1C, KDM4B, PRSS55, PAX8, NDUFV1, TNFSF13, ABCA7, ORC5, RGR, ANO2, SIM2, CYB5B, LILRB5, OTOP3, GP5, ETNK2, GPR139, APOL1, UBQLN4, EXOSC4, SGCA, PCP4L1, TFAP2A,
CYP24A1, USF1, LCE1E, RSPO3, FLRT2, PRDM12, PPM1L, CDRT4, CNTN4, PFDN4, CST6, IL38, ACTRT2, VAX1, UGT1A4, DNLZ, LRFN1, OR2T5, TMEM229B, FITM1, PSCA, ADAMTS12, PRLH, ZNF212, OR2M3,
ADAT3, KLF17, MRPL10, ZNF358, ZNF91, FBL, SH2B3, NUP210, PCDHGA11, NME1-NME2, ACTA1, LCE1C, MUS81, AMH, MSX2, PEG10, CHIT1, ZNF395, GLIS2
